Structure: germ cell
Species: Caenorhabditis elegans
Database: WormBase anatomy annotations
Description: a cell, of either sex, directly concerned in the production of a new organism.
Identifier: WBbt:0006796
Parent terms: is a independent continuant; is a germ line
Child terms with annotated genes: oocyte (2410); sperm (352); spermatocyte (38); spermatid (25)
Further genes annotated only to more specific terms: 2664

Genes expressed here (75):
- abl-1 (F-actin binding domain-containing protein;Tyrosine-protein kinase;Tyrosine-protein kinase abl-1): WBPaper00024301
- bcl-7 (BCL7-like protein): WBPaper00046304
- catp-5 (Cation-transporting ATPase;Cation-transporting ATPase catp-5): WBPaper00053837
- cav-1 (Caveolin;Caveolin-1): WBPaper00003590
- cdc-25.4 (M-phase inducer phosphatase): WBPaper00050301
- cdc-48.1 (Transitional endoplasmic reticulum ATPase homolog 1): WBPaper00041236
- cdk-1 (Cyclin-dependent kinase 1): WBPaper00003554
- cec-4 (Chromo domain-containing protein cec-4): WBPaper00048885
- ced-4 (Cell death protein 4): WBPaper00003308
- chd-1 (Chromodomain-helicase-DNA-binding protein 1): WBPaper00062707
- cyb-1 (G2/mitotic-specific cyclin-B1): WBPaper00059904
- cyb-3 (G2/mitotic-specific cyclin-B3): WBPaper00059904
- cyk-4 (Rac GTPase-activating protein 1): WBPaper00041936
- daf-16 (Forkhead box protein O): WBPaper00064632
- ddx-23 (putative ATP-dependent RNA helicase DDX23): WBPaper00048898
- dhc-1 (Dynein heavy chain, cytoplasmic): WBPaper00051553
- dlc-1 (Dynein light chain 1, cytoplasmic): WBPaper00044144
- dsb-2 (Double-Strand Break factor): WBPaper00044072
- fan-1 (Fanconi-associated nuclease;Fanconi-associated nuclease 1 homolog): WBPaper00036759
- fzy-1 (WD repeat-containing protein fzy-1): WBPaper00059904
- gap-3 (Ras-GAP domain-containing protein;SH2 domain-containing protein): WBPaper00042132
- gcna-1 (Germ cell nuclear acidic-1 protein): WBPaper00050215; WBPaper00056476; WBPaper00060301
- glp-1 (glp-1/Notch intracellular domain): WBPaper00041419
- hal-2 (Coiled-coil domain-containing protein): WBPaper00041459
- heri-1 (Chromo domain-containing protein): WBPaper00055642
- him-4 (EGF-like domain-containing protein;Ig-like domain-containing protein): WBPaper00037988
- his-72 (Histone H3.3 type 2): WBPaper00054191
- hrde-1 (Argonaute protein hrde-1): WBPaper00041312
- hsf-1 (Heat shock transcription factor hsf-1): WBPaper00060830
- hsr-9 (Protein hsr-9): WBPaper00042387
- ify-1 (Securin-like protein): WBPaper00042232
- inx-14 (Innexin-14): WBPaper00045691
- inx-21 (Innexin): WBPaper00045691
- inx-22 (Innexin): WBPaper00045691
- jmjd-1.2 (JmjC domain-containing protein;Lysine-specific demethylase 7 homolog): WBPaper00053764
- kin-10 (Casein kinase II subunit beta): WBPaper00045273
- lgg-1 (Protein lgg-1): WBPaper00044409
- lin-41 (Protein lin-41): WBPaper00045803
- lin-53 (putative histone-binding protein lin-53): WBPaper00055699
- lnkn-1 (Protein linkin): WBPaper00046064
- lsl-1 (C2H2-type domain-containing protein): WBPaper00062587
- meg-3 (uncharacterized protein): WBPaper00046196
- micu-1 (Calcium uptake protein 1 homolog, mitochondrial): WBPaper00059203
- mog-7 (GCF C-terminal domain-containing protein): WBPaper00062146
- mom-2 (Protein mom-2): WBPaper00038522
- mom-5 (Protein mom-5): WBPaper00053617
- mrg-1 (Mortality factor related protein 1): WBPaper00055699
- mut-14 (RNA helicase): WBPaper00045091
- mut-16 (MUTator): WBPaper00045091
- ncbp-2 (Nuclear cap-binding protein subunit 2): WBPaper00042071
- nog-1 (Nucleolar GTP-binding protein 1): WBPaper00044873
- nrde-3 (Nuclear RNAi defective-3 protein): WBPaper00067134
- nud-2 (Protein nud-2): WBPaper00053617
- nxf-2 (Nuclear RNA export factor 2): WBPaper00064359
- oef-1 (C2H2-type domain-containing protein): WBPaper00053382
- par-5 (14-3-3 domain-containing protein;14-3-3-like protein 1): WBPaper00051420
- prde-1 (piRNA biogenesis factor prde-1): WBPaper00053660
- rgl-1 (Ral guanine nucleotide dissociation stimulator-like 1): WBPaper00056741
- rme-2 (EGF-like domain-containing protein): WBPaper00027294
- rsd-2 (AF-9 ANC1 homology domain-containing protein;RSD-2 domain-containing protein): WBPaper00045809; WBPaper00059605
- set-26 (Histone-lysine N-methyltransferase set-26): WBPaper00054410
- smut-1 (Synthetic MUTator): WBPaper00045091
- snpc-4 (snRNA-activating protein complex subunit 4 homolog): WBPaper00037946
- sup-46 (RRM domain-containing protein): WBPaper00051515
- sydn-1 (Synaptic defective enhancer 1): WBPaper00050654
- sygl-1 (Ecdysone-induced protein 74EF): partial, WBPaper00044909
- syp-2 (Biogenesis of lysosome-related organelles complex 1 subunit 1): WBPaper00041419
- tcer-1 (Transcription elongation regulator 1;WW domain-containing protein): WBPaper00042071
- tofu-4 (Twenty One u-rna (21U-RNA) biogenesis Fouled Up): WBPaper00055938
- tofu-5 (Twenty One u-rna (21U-RNA) biogenesis Fouled Up): WBPaper00055938
- top-2 (DNA topoisomerase 2 top-2): WBPaper00061434
- vbh-1 (RNA helicase): WBPaper00041165
- xpf-1 (DNA repair endonuclease XPF): WBPaper00060873
- zen-4 (Kinesin-like protein): WBPaper00041936
- znfx-1 (NFX1-type zinc finger-containing protein 1 homolog): WBPaper00054518

Genes expressed here: WBPaper00045985 (4):
- cey-1 (CSD domain-containing protein)
- cey-2 (CSD domain-containing protein)
- cey-3 (CSD domain-containing protein)
- cey-4 (CSD domain-containing protein)

Genes expressed here: WBPaper00056291 (4):
hmp-1, hmp-2, hmr-1, lag-2

Genes expressed here: WBPaper00059605 (4):
Y57G11C.3, math-33, simr-1, hpo-40

Genes expressed here: WBPaper00064201 (4):
sna-1 sna-2 sna-3 sut-1
